Organism: Candida dubliniensis CD36
Source: Gene Ontology annotations
Aspect: molecular function
Evidence codes: IEA electronic annotation

Genes annotated directly (1):
- FAA4: enables, IEA

GO term: myristoyl-CoA ligase activity
Catalysis of the reaction: ATP + myristic acid + CoA = AMP + diphosphate + myristoyl-CoA.
Identifier: GO:0090432
Synonyms: myristoyl-CoA synthetase activity
Parent terms: is a long-chain fatty acid-CoA ligase activity
